L-methionine cycle
Dictyostelium discoideum, Gene Ontology annotations

A cyclic series of interconversions involving S-adenosyl-L-homocysteine, L-homocysteine, L-methionine and S-adenosyl-L-methionine (SAM). Couples utilization of the methyl group of SAM with recycling of the homocysteinyl group and regeneration of L-methionine.

Identifier: GO:0033353
Synonyms: activated methyl cycle; S-adenosylmethionine cycle; SAM cycle
Parent terms: is a L-methionine metabolic process; is a modified amino acid metabolic process; is a purine ribonucleoside metabolic process; is a S-adenosylmethionine metabolic process; is a homocysteine metabolic process
Aspect: biological process
Evidence codes: IBA biological aspect of ancestor; IEA electronic annotation; ISS sequence or structural similarity

Genes annotated directly (5):
- adi1 (ARD/ARD' family protein): acts upstream of or within, ISS | involved in, IEA; IBA
- DDB_G0268036 (2,3-diketo-5-methylthio-1-phosphopentane enolase): involved in, IEA; ISS; IBA
- DDB_G0283309 (translation initiation factor eIF-2B alpha subunit): involved in, IBA
- DDB_G0284915 (class II aldolase/adducin, N-terminal domain-containing protein): involved in, IEA; IBA
- sahA (AdoHyc hydrolase): involved in, IBA
